GO term: cholesterol storage
Species: Homo sapiens
Database: Gene Ontology annotations
Description: The accumulation and maintenance in cells or tissues of cholesterol, cholest-5-en-3 beta-ol, the principal sterol of vertebrates and the precursor of many steroids, including bile acids and steroid hormones.
Identifier: GO:0010878
Parent terms: is a lipid storage
Child terms with annotated genes: cholesterol transport involved in cholesterol storage (1)
Aspect: biological process
Evidence codes: IMP mutant phenotype

Genes annotated directly (1):
- SOAT1 (sterol O-acyltransferase 1): involved in, IMP PMID:8407899

Further genes annotated to more specific terms (1):
- STARD4 (StAR related lipid transfer domain containing 4)
